# dendrite cytoplasm

Organism: Mus musculus
Source: Gene Ontology annotations
Aspect: cellular component
Evidence codes: IDA direct assay; IEA electronic annotation; ISO sequence orthology; ISS sequence or structural similarity

All of the contents of a dendrite, excluding the surrounding plasma membrane.

Genes annotated directly (11):
- Uhmk1 (U2AF homology motif (UHM) kinase 1): located in, IDA PMID:19015237
- Lrrk2 (leucine-rich repeat kinase 2): located in, IEA; ISO
- Map2k1 (mitogen-activated protein kinase kinase 1): located in, ISO; IEA
- Dlg4 (discs large MAGUK scaffold protein 4): located in, ISS; ISO
- Abhd13 (abhydrolase domain containing 13): located in, IDA PMID:27307232
- Grik2 (glutamate receptor, ionotropic, kainate 2 (beta 2)): located in, ISO; IEA
- Abhd12 (abhydrolase domain containing 12): located in, IDA PMID:27307232
- Sod1 (superoxide dismutase 1, soluble): located in, ISS; IEA; ISO
- Hip1r (huntingtin interacting protein 1 related): located in, ISS (part of postsynapse) PMID:12650982
- Zc3h14 (zinc finger CCCH type containing 14): located in, IEA; ISO
- Wls (wntless WNT ligand secretion mediator): located in, ISO; IEA

Genes annotated directly: located in, IEA (17):
Flot2, Kif17, Kif1a, Kif21b, Kif3a, Kif3b, Kif5a, Kif5b, Kif5c, Kifap3, Kifc2, Rab17, Septin9, Stau1, Stau2, Trak2, Wasf1

Genes annotated directly: located in, ISO (15):
- Ada (adenosine deaminase)
- Klhl17 (kelch-like 17)
- Mapk1 (mitogen-activated protein kinase 1)
- Map2k4 (mitogen-activated protein kinase kinase 4)
- Hpca (hippocalcin)
- Cdkl5 (cyclin dependent kinase like 5)
- Oprm1 (opioid receptor, mu 1)
- Grik3 (glutamate receptor, ionotropic, kainate 3)
- Gria2 (glutamate receptor, ionotropic, AMPA2 (alpha 2))
- Mapk8 (mitogen-activated protein kinase 8)
- Camk2a (calcium/calmodulin-dependent protein kinase II alpha)
- Gabarapl1 (GABA type A receptor associated protein like 1)
- Map2 (microtubule-associated protein 2)
- Canx (calnexin)
- Kcnab1 (potassium voltage-gated channel, shaker-related subfamily, beta member 1)

Further genes annotated to more specific terms (2):
Baiap2, Pick1

Identifier: GO:0032839
Synonyms: dendritic cytoplasm
Parent terms: is a neuron projection cytoplasm; part of dendrite
Child terms with annotated genes: dendritic spine cytoplasm (3)
